# translation activator activity

Organism: Saccharomyces cerevisiae S288C
Source: Gene Ontology annotations
Aspect: molecular function
Evidence codes: IMP mutant phenotype

Any of a group of soluble proteins functioning in the activation of ribosome-mediated translation of mRNA into a polypeptide.

Genes annotated directly (2):
- PET309 (Pet309p): enables, IMP PMID:7664742
- SOV1 (Sov1p): enables, IMP (part of mitochondrial translation) PMID:32449921

Identifier: GO:0008494
Parent terms: is a translation regulator activity
